Pathway: Hippo signaling pathway (SWH)
Species: Drosophila melanogaster
Database: FlyBase signaling pathways
Identifier: FBgg0000917
Child terms with annotated genes: Positive regulators of hippo signaling pathway (SWH-P) (40); Negative regulators of hippo signaling pathway (SWH-N) (49); Hippo signaling pathway core components (SWH-C) (6)

Positive regulators of hippo signaling pathway (SWH-P) (40):
- Ptp61F (Protein tyrosine phosphatase 61F)
- Mer (Merlin)
- Pka-C1 (Protein kinase, cAMP-dependent, catalytic subunit 1)
- 14-3-3epsilon (14-3-3epsilon)
- Hipk (Homeodomain interacting protein kinase)
- pyd (polychaetoid)
- dco (discs overgrown)
- crb (crumbs)
- 14-3-3zeta (14-3-3zeta)
- Pez (Pez)
- Fbxl7 (F-box and leucine-rich repeat protein 7)
- DCAF12 (DDB1 and CUL4 associated factor 12)
- RtGEF (Rho-type guanine nucleotide exchange factor)
- pod1 (pod1 coronin)
- Rox8 (Rox8)
- mir-7 (mir-7 stem loop)
- pll (pelle)
- msn (misshapen)
- Pax (Paxillin)
- Prp4k (Pre-mRNA processing factor 4 kinase)
- ed (echinoid)
- hppy (happyhour)
- l(2)gl (lethal (2) giant larvae)
- kibra (kibra)
- Leash (leash)
- ex (expanded)
- Tao (Tao)
- Schip1 (Schwannomin interacting protein 1)
- Rae1 (Rae1)
- ft (fat)
- Git (G protein-coupled receptor kinase interacting ArfGAP)
- Hsc70-3 (Heat shock protein 70 cognate 3)
- mir-8 (mir-8 stem loop)
- Cul4 (Cullin 4)
- Vap33 (VAMP-associated protein 33kDa)
- ptc (patched)
- Csk (C-terminal Src kinase)
- ds (dachsous)
- lig (lingerer)
- Tsc1 (Tsc1)

Negative regulators of hippo signaling pathway (SWH-N) (49):
- Ack (Activated Cdc42 kinase)
- Akt (Akt kinase)
- aPKC (atypical protein kinase C)
- Arf1 (ADP ribosylation factor 1)
- Bruce (BIR repeat containing ubiquitin-conjugating enzyme)
- Cdk7 (Cyclin-dependent kinase 7)
- ci (cubitus interruptus)
- Cka (Connector of kinase to AP-1)
- CkIalpha (Casein kinase Ialpha)
- Cul1 (Cullin 1)
- dachs (dachs)
- Dlg5 (Discs large 5)
- Dlish (Dachs ligand with SH3s)
- ds (dachsous)
- Fgop2 (Fibroblast growth factor receptor 1 oncogene partner 2)
- Herc4 (HECT and RLD domain containing E3 ubiquitin ligase 4)
- Hipk (Homeodomain interacting protein kinase)
- jub (Ajuba LIM protein)
- lic (licorne)
- Mekk1 (Mekk1)
- Mnat9 (microtubule-associated Nat9)
- mnb (minibrain)
- Mob4 (MOB kinase activator 4)
- mts (microtubule star)
- p38b (p38b MAP kinase)
- par-1 (par-1)
- Patronin (patronin)
- POSH (Plenty of SH3s)
- Pp2A-29B (Protein phosphatase 2A at 29B)
- Prosap (prosap)
- Rap1 (Rap1 GTPase)
- Rassf (Ras association family member)
- Sik2 (Salt-inducible kinase 2)
- Sik3 (Salt-inducible kinase 3)
- SkpA (SKP1-related A)
- Slmap (Sarcolemma associated protein)
- slmb (supernumerary limbs)
- Smurf (SMAD specific E3 ubiquitin protein ligase)
- Src64B (Src oncogene at 64B)
- sti (sticky)
- Strip (Striatin interacting protein)
- Strn-Mlck (Stretchin-Mlck)
- Su(dx) (Suppressor of deltex)
- TER94 (Transitional endoplasmic reticulum 94)
- Usp7 (Ubiquitin-specific protease 7)
- wap (wings apart)
- wdb (widerborst)
- wrd (well-rounded)
- Zyx (Zyxin)

Hippo signaling pathway core components (SWH-C) (6):
- hpo (hippo)
- mats (mob as tumor suppressor)
- Rae1 (Rae1)
- sav (salvador)
- wts (warts)
- yki (yorkie)
